microRNA set: T cell activation via T cell receptor contact with antigen bound to MHC molecule on antigen presenting cell
Species: Homo sapiens
Database: miEAA, miRPathDB GO Biological process mature

microRNAs (1):
- hsa-miR-155-5p
